Gene list: particle
Species: Homo sapiens
Database: Harmonizome dataset GeneRIF Biological Term Annotations
Set type: biological term
Association: gene-biological term associations from literature-supported statements describing functions of genes
Measurement: association by literature curation

Genes (114):
- NF1 (neurofibromin 1)
- STAU1 (staufen double-stranded RNA binding protein 1)
- PLA2G4A (phospholipase A2 group IVA)
- CFTR (CF transmembrane conductance regulator)
- RIOK2 (RIO kinase 2)
- APOA1 (apolipoprotein A1)
- APOE (apolipoprotein E)
- DAXX (death domain associated protein)
- CALCA (calcitonin related polypeptide alpha)
- MAP3K8 (mitogen-activated protein kinase kinase kinase 8)
- SMARCB1 (SWI/SNF related BAF chromatin remodeling complex subunit B1)
- PLA2G2A (phospholipase A2 group IIA)
- SRPRB (SRP receptor subunit beta)
- MMP3 (matrix metallopeptidase 3)
- DDX39B (DExD-box helicase 39B)
- APOB (apolipoprotein B)
- HTT (huntingtin)
- HERC5 (HECT and RLD domain containing E3 ubiquitin protein ligase 5)
- ERBB2 (erb-b2 receptor tyrosine kinase 2)
- SRP19 (signal recognition particle 19)
- CENPA (centromere protein A)
- GBF1 (golgi brefeldin A resistant guanine nucleotide exchange factor 1)
- PCTP (phosphatidylcholine transfer protein)
- RAP1B (RAP1B, member of RAS oncogene family)
- RAB1B (RAB1B, member RAS oncogene family)
- RB1 (RB transcriptional corepressor 1)
- PPARA (peroxisome proliferator activated receptor alpha)
- AQP1 (aquaporin 1 (Colton blood group))
- APOA5 (apolipoprotein A5)
- SAMD9 (sterile alpha motif domain containing 9)
- SEC13 (SEC13 homolog, nuclear pore and COPII component)
- BAG6 (BAG cochaperone 6)
- RTRAF (RNA transcription, translation and transport factor)
- F5 (coagulation factor V)
- IFNA1 (interferon alpha 1)
- NPY1R (neuropeptide Y receptor Y1)
- CXCL12 (C-X-C motif chemokine ligand 12)
- SYK (spleen associated tyrosine kinase)
- AKIP1 (A-kinase interacting protein 1)
- VPS28 (VPS28 subunit of ESCRT-I)
- TRIM22 (tripartite motif containing 22)
- TRAPPC9 (trafficking protein particle complex subunit 9)
- ABCG1 (ATP binding cassette subfamily G member 1)
- CNP (2',3'-cyclic nucleotide 3' phosphodiesterase)
- MTTP (microsomal triglyceride transfer protein)
- IQGAP1 (IQ motif containing GTPase activating protein 1)
- ARRB1 (arrestin beta 1)
- APOA2 (apolipoprotein A2)
- GLP1R (glucagon like peptide 1 receptor)
- ALB (albumin)
- HNRNPC (heterogeneous nuclear ribonucleoprotein C)
- APOC3 (apolipoprotein C3)
- ADRB3 (adrenoceptor beta 3)
- CNTF (ciliary neurotrophic factor)
- ORF1
- TNF (tumor necrosis factor)
- SERPINE1 (serpin family E member 1)
- TSG101 (tumor susceptibility 101)
- INS (insulin)
- CETP (cholesteryl ester transfer protein)
- IL32 (interleukin 32)
- IFNB1 (interferon beta 1)
- UCP2 (uncoupling protein 2)
- ERVK-7 (endogenous retrovirus group K member 7)
- H2AC20 (H2A clustered histone 20)
- PRNP (prion protein (Kanno blood group))
- ISG15 (ISG15 ubiquitin like modifier)
- RAB11FIP1 (RAB11 family interacting protein 1)
- LGALS3BP (galectin 3 binding protein)
- XPO1 (exportin 1)
- PGR (progesterone receptor)
- GHRL (ghrelin and obestatin prepropeptide)
- ALYREF (Aly/REF export factor)
- APOH (apolipoprotein H)
- CD81 (CD81 molecule)
- SLC12A7 (solute carrier family 12 member 7)
- APOBEC3G (apolipoprotein B mRNA editing enzyme catalytic subunit 3G)
- SRP72 (signal recognition particle 72)
- TFRC (transferrin receptor)
- SEC31A (SEC31 homolog A, COPII component)
- DHX9 (DExH-box helicase 9)
- RIGI (RNA sensor RIG-I)
- SEC62 (SEC62 preprotein translocation factor)
- HMGB1 (high mobility group box 1)
- AP3D1 (adaptor related protein complex 3 subunit delta 1)
- TNFRSF10B (TNF receptor superfamily member 10b)
- CD34 (CD34 molecule)
- TP53 (tumor protein p53)
- APOC1 (apolipoprotein C1)
- SNCA (synuclein alpha)
- SSB (small RNA binding exonuclease protection factor La)
- PPIA (peptidylprolyl isomerase A)
- NPY2R (neuropeptide Y receptor Y2)
- KCNH5 (potassium voltage-gated channel subfamily H member 5)
- SCARB1 (scavenger receptor class B member 1)
- ITPR1 (inositol 1,4,5-trisphosphate receptor type 1)
- RAB14 (RAB14, member RAS oncogene family)
- TNFRSF10A (TNF receptor superfamily member 10a)
- HSPA8 (heat shock protein family A (Hsp70) member 8)
- TNNT1 (troponin T1, slow skeletal type)
- LPL (lipoprotein lipase)
- ABCA1 (ATP binding cassette subfamily A member 1)
- BST2 (bone marrow stromal cell antigen 2)
- IL1B (interleukin 1 beta)
- CXCL8 (C-X-C motif chemokine ligand 8)
- KIF4A (kinesin family member 4A)
- ORAI1 (ORAI calcium release-activated calcium modulator 1)
- PLA2G10 (phospholipase A2 group X)
- ITGA2B (integrin subunit alpha 2b)
- CAMLG (calcium modulating ligand)
- SEM1 (SEM1 26S proteasome subunit)
- CLEC7A (C-type lectin domain containing 7A)
- YBX1 (Y-box binding protein 1)
- ARF1 (ARF GTPase 1)
